# regulation of alternative mrna splicing, via spliceosome

Organism: Homo sapiens
Source: Harmonizome dataset GO Biological Process Annotations
Set type: biological process
Association: gene-biological process associations from curated gene annotations
Measurement: association by literature curation

Any process that modulates the frequency, rate or extent of alternative splicing of nuclear mRNAs. (Gene Ontology, GO_0000381)

Genes (30):
CELF3, CELF4, CELF6, DDX5, DYRK1A, MAGOH, MBNL1, MBNL2, MYOD1, NSRP1, PTBP1, RBFOX2, RBFOX3, RBM11, RBM15B, RBM25, RBM4, RBM5, RBM8A, RBMX, RBMY1A1, RNPS1, SAP18, SF3A1, SRRM4,
SRSF12, SRSF6, THRAP3, TRA2B, WTAP

Link: http://amigo.geneontology.org/amigo/term/GO:0000381
